Organism: Mus musculus
Source: miEAA, miRPathDB GO Biological process mature

microRNAs (1):
mmu-miR-211-5p

microRNA set: release of sequestered calcium ion into cytosol by endoplasmic reticulum
